Organism: Canis lupus familiaris
Source: Gene Ontology annotations
Aspect: biological process
Evidence codes: IBA biological aspect of ancestor; IEA electronic annotation

Genes annotated directly (2):
- SESN2 (sestrin 2): involved in, IBA; IEA
- SESN3 (sestrin 3): involved in, IBA; IEA

Genes annotated directly: involved in, IEA (7):
ATF2 ATF4 MTOR RRAGD SAR1A SAR1B SESN1

GO term: cellular response to leucine starvation
Any process that results in a change in state or activity of a cell (in terms of movement, secretion, enzyme production, gene expression, etc.) as a result of deprivation of leucine.
Identifier: GO:1990253
Parent terms: is a cellular response to amino acid starvation
